# Group I intron splicing

Organism: Saccharomyces cerevisiae S288C
Source: Gene Ontology annotations
Aspect: biological process
Evidence codes: IDA direct assay; IEA electronic annotation; IGI genetic interaction; IMP mutant phenotype

The splicing of Group I introns. This occurs by a ribozymic mechanism where the intron sequence forms a distinct 3D structure, characteristic of Group I introns and involved in determining the locations of the splice sites (there do not appear to be consensus splice site sequences) as well as having a role in catalyzing the splicing reactions, though protein factors are also required in vivo. Splicing occurs by a series of two transesterification reactions, generally with exogenous guanosine as the initiating nucleophile. The intron is excised as a linear piece (though it may subsequently circularize).

Genes annotated directly (10):
- BI3 (cytochrome b mRNA maturase bI3): involved in, IDA PMID:11773622
- BI4 (intron-encoded RNA maturase bI4): involved in, IDA PMID:11142386; IMP PMID:11142386; IDA PMID:19622748
- CBP2 (Cbp2p): involved in, IDA PMID:9092668; IEA
- MNE1 (Mne1p): involved in, IMP PMID:21257754; IEA
- MRS1 (Mrs1p): involved in, IDA PMID:11773622
- MSS116 (ATP-dependent RNA helicase): involved in, IMP PMID:15618406
- MSS18 (Mss18p): involved in, IDA PMID:2842150; IMP PMID:2842150
- NAM2 (leucine--tRNA ligase NAM2): involved in, IMP PMID:12486008; IDA PMID:19622748; IMP PMID:2277640
- PET54 (Pet54p): involved in, IDA PMID:18388132; IMP PMID:9341683
- SUV3 (ATP-dependent RNA helicase SUV3): involved in, IGI with MRS1 PMID:20064926

Complexes and other annotated entities (2):
- bI4 intron splicing factor complex: involved in, IDA PMID:19622748
- bI3 intron splicing factor complex: involved in, IDA PMID:11773622

Identifier: GO:0000372
Parent terms: is a RNA splicing, via transesterification reactions with guanosine as nucleophile
